Organism: Homo sapiens
Source: Enrichr library Rummagene kinases
Set type: gene sets mined from supplementary tables of open-access papers
Resource: https://rummagene.com/

Genes (240):
ARHGAP26, NTRK3, CDK6, IKZF1, NSD2, TLX1, ZNF703, NOTCH2, CTCF, ARID1A, CTNNB1, NRG1, BRD4, MAST1, PIM1, TP63, STAG2, BCL6, VHL, FGR, MOS, JUN, PRPF8, SRSF2, ATM,
RIT1, TAL1, NT5C2, TFEB, LCK, DNMT3A, NKX2-1, CA1, CXCR4, MCF2, MYH11, SMAD4, AR, RAF1, ALK, ROS1, MSMB, PDGFB, CSF1R, NOTCH1, GNAS, CALR, PAX5, MAML2, ERBB3,
MAST2, BRCA1, AXL, DAXX, FOXL2, CRLF2, AKAP13, FGFR1, NEU1, U2AF1, LMO1, BCL3, CCND1, IL7R, CCND2, NRAS, KDR, RB1, SET, LMO2, DEK, MITF, TMPRSS2, SMC3, PDGFRA,
SDHB, STAT5B, RSPO3, MDM2, ESR1, DDX3X, SMARCA4, AKT1, POLE, SETBP1, GNA11, RARA, CD79B, ETS1, ETV4, MSI1, NPM2, MSH6, MCF2L, PIGA, FGFR2, ASXL1, TCF3, KRAS, CDH1,
TERT, MEN1, NUP214, ETV6, CBFB, SMC1A, ERG, PRKCA, MYCL, TP53, BCORL1, EP300, H3-5, TSHR, FGFR3, LYL1, NFKB2, PTPN11, PKN1, CUX1, AKT3, PRKCB, MAP2K1, PML, CDK4,
H3-3A, TSC2, REL, FGF4, MYCN, SKI, FBXW7, MYCLP1, SRC, STAT3, NSD1, EWSR1, BCR, GATA2, JAK1, HNF1A, SMO, MPL, MUSK, ERBB2, BCL2, GATA1, SETD2, CIC, PPARG,
ZRSR2P1, WT1, AKT2, STK11, SUFU, TFE3, MLH1, CCNB1, KEAP1, NTRK1, RET, GNAQ, CDKN2A, NF2, PBX1, FGF3, ERBB4, CSF3R, PDGFRB, IDH1, JAZF1, NUTM1, RHOA, PIK3R1, NPM3,
ETV1, JAK2, JAK3, MLLT11, FOS, SH2B3, IDH2, RUNX1, MET, KIT, GLI1, RNF43, SF3B1, CBL, GNB1, TIAM1, BRCA2, RAD21, RELA, INSR, BCOR, FES, BRAF, MYB, TSC1,
HRAS, MYD88, NFKB1, IL3, NUMBL, ZRSR2, CEBPA, SETSIP, APC, PHF6, TET2, MDM4, PTCH1, CCNE1, FLT3, ATRX, RSPO2, NPM1, SMARCB1, MAS1, CCND3, BRD3, AURKA, SMAD2, NF1,
PTEN, RUNX1T1, THADA, TAL2, DDR2, NTRK2, BRCC3, AFF4, FLI1, PIK3CA, ETV5, FUS, EZH2, EGFR, CREBBP

Set: PMC9627133-cd-21-1443 Table S8 Suppst8.Xlsx-Clinical Oncopanel genes-ABL1 ABL1
Study: PMC9627133
